Disease: Joubert syndrome
Species: Mus musculus
Database: Rat Genome Database disease ontology annotations
Description: A ciliopathy that is characterized by congenital malformation of the brainstem and agenesis or hypoplasia of the cerebellar vermis leading to an abnormal respiratory pattern, nystagmus, hypotonia, ataxia, and delay in achieving motor milestones.
Identifier: DOID:0050777
Synonyms: JBTS; Joubert syndrome and related disorders
Parent terms: is a ciliopathy; is a cerebellar disease
Child terms with annotated genes: Joubert syndrome with orofaciodigital defect (1); Meckel syndrome 10 (1); Joubert syndrome 35 (1); Joubert syndrome 36 (3); Joubert syndrome 37 (1); Joubert syndrome 38 (1); Joubert syndrome 39 (1); Joubert syndrome 40 (1); Joubert syndrome 30 (1); Joubert syndrome 31 (1); Joubert syndrome 32 (1); Joubert syndrome 33 (1); Joubert syndrome 1 (32); Joubert syndrome 10 (3); Joubert syndrome 13 (1); Joubert syndrome 14 (1); Joubert syndrome 15 (1); Joubert Syndrome 16 (1); Joubert Syndrome 17 (3); Joubert Syndrome 18 (1); Joubert Syndrome 2 (1); Joubert syndrome 20 (2); Joubert syndrome 21 (1); Joubert syndrome 22 (1); Joubert syndrome 23 (1); Joubert syndrome 24 (1); Joubert syndrome 25 (1); Joubert Syndrome 26 (1); Joubert Syndrome 27 (1); Joubert Syndrome 28 (1); Joubert syndrome 3 (1); Joubert syndrome 4 (3); Joubert syndrome 5 (1); Joubert syndrome 6 (2); Joubert syndrome 7 (3); Joubert syndrome 8 (1); Joubert syndrome 9 (4); nephronophthisis 12 (1); nephronophthisis 14 (1); Joubert Syndrome 12 (1)
Evidence codes: IAGP association of genotype and phenotype; ISO sequence orthology

Genes annotated directly (40):
- 2700049A03Rik (RIKEN cDNA 2700049A03 gene): ISO from ClinVar PMID:25741868
- 4933427D14Rik (RIKEN cDNA 4933427D14 gene): ISO from ClinVar PMID:29138412
- Ahi1 (Abelson helper integration site 1): ISO from ClinVar PMID:15322546
- Arl13b (ADP-ribosylation factor-like 13B): ISO from ClinVar PMID:18674751
- Armc9 (armadillo repeat containing 9): ISO from ClinVar PMID:25741868
- B9d1 (B9 protein domain 1): ISO from ClinVar PMID:16199547
- B9d2 (B9 protein domain 2): ISO from ClinVar PMID:25741868
- C2cd3 (C2 calcium-dependent domain containing 3): ISO from ClinVar PMID:25741868
- Camsap1 (calmodulin regulated spectrin-associated protein 1): ISO from ClinVar PMID:16025100
- Cc2d2a (coiled-coil and C2 domain containing 2A): ISO from ClinVar PMID:16199547
- Cep104 (centrosomal protein 104): ISO from ClinVar; ISO from ClinVar PMID:16199547
- Cep290 (centrosomal protein 290): ISO from ClinVar PMID:16199547
- Cep41 (centrosomal protein 41): ISO from ClinVar PMID:25741868
- Cplane1 (ciliogenesis and planar polarity effector 1): ISO from ClinVar PMID:22425360
- Heatr6 (HEAT repeat containing 6): ISO from ClinVar PMID:28492532
- Ift172 (intraflagellar transport 172): ISO from ClinVar PMID:24140113
- Ift38 (intraflagellar transport 38): ISO from ClinVar PMID:28492532
- Ift74 (intraflagellar transport 74): ISO from ClinVar PMID:28492532
- Inpp5e (inositol polyphosphate-5-phosphatase E): ISO from ClinVar PMID:15786477; ISO PMID:23386033
- Mks1 (MKS transition zone complex subunit 1): ISO from ClinVar PMID:16199547
- Nphp1 (nephronophthisis 1 (juvenile) homolog (human)): ISO from ClinVar PMID:16199547; ISO from ClinVar PMID:23559409
- Nphp3 (nephronophthisis 3 (adolescent)): ISO from ClinVar; ISO from ClinVar PMID:18371931
- Ofd1 (OFD1, centriole and centriolar satellite protein): ISO from ClinVar PMID:10892847; ISO from ClinVar PMID:11179005
- Pdpr (pyruvate dehydrogenase phosphatase regulatory subunit): ISO from ClinVar PMID:27894351
- Pibf1 (progesterone immunomodulatory binding factor 1): ISO from ClinVar PMID:26167768
- Rcor1 (REST corepressor 1): ISO from ClinVar PMID:26489029
- Rpgrip1l (Rpgrip1-like): ISO from ClinVar PMID:16199547
- Tctn1 (tectonic family member 1): ISO from ClinVar PMID:16199547
- Tctn2 (tectonic family member 2): ISO from ClinVar PMID:16199547
- Tctn3 (tectonic family member 3): ISO from ClinVar PMID:16199547
- Tmem138 (transmembrane protein 138): ISO from ClinVar; ISO from ClinVar PMID:22282472
- Tmem216 (transmembrane protein 216): ISO from ClinVar PMID:16199547; ISO PMID:20512146
- Tmem218 (transmembrane protein 218): ISO from ClinVar PMID:33791682
- Tmem231 (transmembrane protein 231): ISO from ClinVar PMID:16199547
- Tmem237 (transmembrane protein 237): ISO PMID:22152675; ISO from ClinVar PMID:24033266
- Tmem67 (transmembrane protein 67): ISO from ClinVar PMID:16199547
- Togaram1 (TOG array regulator of axonemal microtubules 1): ISO from ClinVar PMID:25741868
- Trim25 (tripartite motif-containing 25): ISO from ClinVar PMID:28492532
- Txndc15 (thioredoxin domain containing 15): ISO from ClinVar PMID:25741868
- Zic1 (zinc finger protein of the cerebellum 1): IAGP from MouseDO

Genes annotated directly: ISO from ClinVar (13):
- Cby1 (chibby family member 1, beta catenin antagonist)
- Esr2 (estrogen receptor 2 (beta))
- Il12rb2 (interleukin 12 receptor, beta 2)
- Kank1 (KN motif and ankyrin repeat domains 1)
- Kif14 (kinesin family member 14)
- Lrrc34 (leucine rich repeat containing 34)
- Nin (ninein)
- Nos1 (nitric oxide synthase 1, neuronal)
- Plk4 (polo like kinase 4)
- Slit3 (slit guidance ligand 3)
- Sox8 (SRY (sex determining region Y)-box 8)
- Tmem17 (transmembrane protein 17)
- Wdr48 (WD repeat domain 48)

Further genes annotated to more specific terms (29):
- Rpgrip1 (retinitis pigmentosa GTPase regulator interacting protein 1)
- Pkd1 (polycystin 1, transient receptor potential channel interacting)
- Pkd2 (polycystin 2, transient receptor potential cation channel)
- Fam149b (family with sequence similarity 149, member B)
- Cspp1 (centrosome and spindle pole associated protein 1)
- Fto (FTO alpha-ketoglutarate dependent dioxygenase)
- Arhgap29 (Rho GTPase activating protein 29)
- Tmsb4x (thymosin, beta 4, X chromosome)
- Zfp423 (zinc finger protein 423)
- Micall2 (MICAL-like 2)
- Cep120 (centrosomal protein 120)
- Pdia6 (protein disulfide isomerase associated 6)
- Rlig1 (RNA 5'-phosphate and 3'-OH ligase 1)
- Pde6d (phosphodiesterase 6D, cGMP-specific, rod, delta)
- Katnip (katanin interacting protein)
- Mcm8 (minichromosome maintenance 8 homologous recombination repair factor)
- Kif7 (kinesin family member 7)
- Lsm7 (LSM7 homolog, U6 small nuclear RNA and mRNA degradation associated)
- Ttc21b (tetratricopeptide repeat domain 21B)
- Nphp4 (nephronophthisis 4 (juvenile) homolog (human))
- Sufu (SUFU negative regulator of hedgehog signaling)
- Arl3 (ADP-ribosylation factor-like 3)
- Smad6 (SMAD family member 6)
- Nrp1 (neuropilin 1)
- Crb2 (crumbs family member 2)
- Glis2 (GLIS family zinc finger 2)
- Tbc1d32 (TBC1 domain family, member 32)
- Scn4a (sodium channel, voltage-gated, type IV, alpha)
- Parp6 (poly (ADP-ribose) polymerase family, member 6)
